Structure: dorsal aorta
Species: Mus musculus
Database: Alliance of Genome Resources curated wild-type expression
Identifier: EMAPA:16204
Parent terms: part of arterial system; part of aorta-gonad-mesonephros
Child terms with annotated genes: left dorsal aorta (12); right dorsal aorta (8); common dorsal aorta (3); abdominal aorta (8); dorsal aorta endothelium (28)
Aspect: anatomical structure

Genes expressed here (359):
- Abhd2: (TS21, knock-in reporter) PMID:15721306; (TS19, knock-in reporter) PMID:15721306; 1 more
- Abi3bp: (TS15, RNA in situ) PMID:12644598
- Acta2: (TS18, immunohistochemistry) PMID:11066038; (TS13, RNA in situ) PMID:8575061; 43 more
- Actc1: (TS17, RNA in situ) PMID:3075543; (TS15, RNA in situ) PMID:8404540
- Acvr1: (TS20, RNA in situ) PMID:7577669
- Acvrl1: (TS14, RNA in situ) PMID:11062473; (TS19, knock-in reporter) PMID:12970115; 4 more
- Adamts1: (TS22, RNA in situ) PMID:12049787
- Adamts5 (ADAM metallopeptidase with thrombospondin type 1 motif 5): (TS22, immunohistochemistry) PMID:19250981
- Adamts9 (ADAM metallopeptidase with thrombospondin type 1 motif 9): (TS19, RNA in situ) PMID:15939373
- Adgre1: (TS15, immunohistochemistry) PMID:34910918
- Adgrg1: (TS17, RNA in situ) PMID:25547674
- Aebp1: (TS21, immunohistochemistry) PMID:15749083; (TS15, immunohistochemistry) PMID:15749083
- Aff1: (TS17, RNA in situ) PMID:9365243
- Ahctf1: (TS19, immunohistochemistry) PMID:11952839
- Aimp1: (TS22, immunohistochemistry) PMID:10878614; (TS22, RNA in situ) PMID:10878614
- Akt1: (TS17, immunohistochemistry) PMID:28031476
- Alk: (TS22, RNA in situ) PMID:16458083; (TS21, RNA in situ) PMID:16458083; 1 more
- Alx4: (TS15, RNA in situ) PMID:16892173
- Amer2: (TS20, RNA in situ) PMID:20503382; (TS19, RNA in situ) PMID:20503382
- Amotl2: (TS12, immunohistochemistry) PMID:24806444
- Angpt1: (TS20, RNA in situ) PMID:9204896
- Angpt2: (TS20, RNA in situ) PMID:9204896
- Ano1: (TS22, RNA in situ) PMID:18729231
- Anxa5: (TS19, RNA in situ) PMID:11731255; (TS19, knock-in reporter) PMID:11731255; 1 more
- Aoc3: (TS20, immunohistochemistry) PMID:18729210; (TS22, immunohistochemistry) PMID:18729210
- Aopep: (TS13, knock-in reporter) PMID:17803194
- Aplnr (apelin receptor): (TS13, immunohistochemistry) PMID:18200044; (TS15, RNA in situ) PMID:10473142
- Apoe: (TS13, RNA in situ) PMID:7671812
- Arf6: (TS21, RNA in situ) PMID:26239146
- Arid3b: (TS15, RNA in situ) PMID:25336743; (TS20, RNA in situ) PMID:25336743; 1 more
- Asb4: (TS15, RNA in situ) PMID:17636018
- Ascl1: (TS15, RNA in situ) PMID:11830568
- Ate1: (TS17, knock-in reporter) PMID:12098698
- Atoh8 (atonal bHLH transcription factor 8): (TS22, knock-in reporter) PMID:25578518
- Baalc: (TS14, immunohistochemistry) PMID:15749074
- Bcas3: (TS15, immunohistochemistry) PMID:29618843
- Bgn: (TS21, RNA in situ) PMID:12799472
- Bicc1: (TS19, immunohistochemistry) PMID:24594709
- Bmp2 (bone morphogenetic protein 2): (TS15, RNA in situ) PMID:2226202; (TS17, RNA in situ) PMID:8651889; 3 more
- Bmp4: (TS19, RT-PCR) PMID:18087045
- Bmp6: (TS17, RNA in situ) PMID:1893873
- Bmper: (TS17, RNA in situ) PMID:12897139
- Bmpr1a: (TS19, RT-PCR) PMID:18087045
- Bmpr1b: (TS19, RT-PCR) PMID:18087045
- Bmpr2: (TS19, RT-PCR) PMID:18087045
- Bmx: (TS20, RNA in situ) PMID:9323053
- Ca8: (TS22, RNA in situ) PMID:17626619
- Carmn: (TS19, knock-in reporter) PMID:34694145
- Casp3: (TS17, immunohistochemistry) PMID:28031476
- Ccl9: (TS19, RT-PCR) PMID:18087045
- Ccm2: (TS22, RNA in situ) PMID:16455310; (TS17, RNA in situ) PMID:16455310
- Ccm2l: (TS17, knock-in reporter) PMID:22898778
- Ccn1: (TS20, RNA in situ) PMID:1419914; (TS21, RNA in situ) PMID:1419914
- Ccn2 (cellular communication network factor 2): (TS20, RNA in situ) PMID:15376321; (TS20, RNA in situ) PMID:12712324; 4 more
- Ccn5 (cellular communication network factor 5): (TS22, immunohistochemistry) PMID:18481203
- Ccr1: (TS19, RT-PCR) PMID:18087045
- Cd248: (TS19, knock-in reporter) PMID:21402174; (TS20, knock-in reporter) PMID:21402174; 2 more
- Cd34: (TS16, immunohistochemistry) PMID:9310481; (TS16, immunohistochemistry) PMID:11062473; 19 more
- Cd44: (TS18, immunohistochemistry) PMID:10631184; (TS16, immunohistochemistry) PMID:10631184; 1 more
- Cdh2: (TS20, immunohistochemistry) PMID:9240562
- Cdh4: (TS19, immunohistochemistry) PMID:9224674
- Cdh5: (TS14, immunohistochemistry) PMID:25241746; (TS19, RNA in situ) PMID:8555485; 8 more
- Chac1: (TS15, RNA in situ) PMID:22445366
- Chd7: (TS20, knock-in reporter) PMID:17334657
- Cited4: (TS15, RNA in situ) PMID:12504852; (TS21, RNA in situ) PMID:12504852
- Clca3a1: (TS21, RNA in situ) PMID:19210762
- Cldn5: (TS15, RNA in situ) PMID:20080584
- Cnn1: (TS22, RNA in situ) PMID:8550594; (TS19, western) PMID:37470182; 1 more
- Col12a1: (TS20, immunohistochemistry) PMID:8334298
- Col1a1 (collagen, type I, alpha 1): (TS17, RNA in situ) PMID:8785585
- Col1a2: (TS17, RNA in situ) PMID:8785585
- Col3a1: (TS17, RNA in situ) PMID:8785585
- Col4a1: (TS20, RNA in situ) PMID:8359228
- Col5a1: (TS13, RNA in situ) PMID:17024418; (TS17, RNA in situ) PMID:17024418
- Col6a1: (TS19, immunohistochemistry) PMID:8806434; (TS17, RNA in situ) PMID:8853993; 1 more
- Col6a2: (TS22, immunohistochemistry) PMID:8806434; (TS19, immunohistochemistry) PMID:8806434
- Col6a3: (TS19, immunohistochemistry) PMID:8806434; (TS22, immunohistochemistry) PMID:8806434
- Crim1: (TS17, knock-in reporter) PMID:17106887
- Crip2: (TS13, RNA in situ) PMID:12128222; (TS19, immunohistochemistry) PMID:21601656
- Csf2rb: (TS19, RT-PCR) PMID:16890157
- Cspg4: (TS17, immunohistochemistry) PMID:26543095
- Csrp1: (TS14, RNA in situ) PMID:9815145; (TS16, RNA in situ) PMID:9815145
- Csrp2: (TS19, RNA in situ) PMID:11748300; (TS20, RNA in situ) PMID:11748300; 2 more
- Cxcl15 (C-X-C motif chemokine ligand 15): (TS15, immunohistochemistry) PMID:10714680
- Cxcr2: (TS20, immunohistochemistry) PMID:11444905
- Cxcr4: (TS17, RNA in situ) PMID:10479460
- Cyp26a1: (TS20, RNA in situ) PMID:10354487
- Dact1: (TS14, RNA in situ) PMID:16881060
- Dact3: (TS14, RNA in situ) PMID:16881060
- Ddah1: (TS20, RNA in situ) PMID:19757398
- Ddx24 (DEAD box helicase 24): (TS19, western) PMID:37470182; (TS19, immunohistochemistry) PMID:37470182
- Dgcr8: (TS20, RNA in situ) PMID:12705904
- Dkk1: (TS20, RNA in situ) PMID:10495270
- Dkk3: (TS20, RNA in situ) PMID:10495270
- Dll4: (TS12, knock-in reporter) PMID:15466159; (TS17, knock-in reporter) PMID:15923152; 10 more
- Dmd: (TS19, RNA in situ) PMID:1429837
- Dnmt3b: (TS19, immunohistochemistry) PMID:15533817
- Dock4: (TS21, immunohistochemistry) PMID:26129894
- Dtx1: (TS20, RNA in situ) PMID:11731257
- Ecscr: (TS15, RNA in situ) PMID:19416853
- Edn1: (TS20, RNA in situ) PMID:8575440; (TS16, RNA in situ) PMID:7615798; 8 more
- Efna1: (TS15, RNA in situ) PMID:16466970; (TS12, RNA in situ) PMID:9831653; 1 more
- Efnb2: (TS15, RNA in situ) PMID:17685488; (TS15, RNA in situ) PMID:11062473; 4 more
- Egfl7: (TS13, RNA in situ) PMID:15162510; (TS15, RNA in situ) PMID:15162510; 2 more
- Elk3: (TS13, RNA in situ) PMID:11287193; (TS15, RNA in situ) PMID:11287193
- Emcn: (TS19, immunohistochemistry) PMID:11747076; (TS13, immunohistochemistry) PMID:11747076; 1 more
- Eng: (TS19, immunohistochemistry) PMID:22271899; (TS17, immunohistochemistry) PMID:22271899
- Epas1: (TS19, RNA in situ) PMID:9178256; (TS21, RNA in situ) PMID:9545558; 3 more
- Epb42: (TS20, RNA in situ) PMID:9427728
- Epha2: (TS15, RNA in situ) PMID:11403717; (TS15, immunohistochemistry) PMID:8183555; 1 more
- Epha3: (TS15, RNA in situ) PMID:11403717
- Epha4: (TS15, RNA in situ) PMID:11403717
- Epha7: (TS15, RNA in situ) PMID:11403717
- Ephb1: (TS15, immunohistochemistry) PMID:23649798; (TS15, RNA in situ) PMID:11403717; 1 more
- Ephb4: (TS15, RNA in situ) PMID:11403717
- Epo: (TS17, RNA in situ) PMID:15531367
- Epor: (TS17, RNA in situ) PMID:15531367
- Erg: (TS15, immunohistochemistry) PMID:20030844; (TS15, immunohistochemistry) PMID:21060730; 6 more
- Esam: (TS17, RNA in situ) PMID:11279107; (TS15, RNA in situ) PMID:11279107
- Ets1: (TS18, RNA in situ) PMID:8179996
- Extl3: (TS20, RNA in situ) PMID:14618397
- F2r (coagulation factor II thrombin receptor): (TS15, RNA in situ) PMID:8291612; (TS17, RNA in situ) PMID:8291612; 1 more
- Fanca: (TS19, immunohistochemistry) PMID:37470182; (TS19, western) PMID:37470182
- Fblim1: (TS17, RNA in situ) PMID:14757752; (TS21, RNA in situ) PMID:14757752
- Fbln1: (TS21, RNA in situ) PMID:8850569
- Fbln2: (TS21, RNA in situ) PMID:8850569
- Fbln5: (TS22, RNA in situ) PMID:10428823; (TS20, RNA in situ) PMID:10428823
- Fbxw7as1: (TS15, immunohistochemistry) PMID:16293765
- Fgd5: (TS16, RNA in situ) PMID:22328776
- Fgf14: (TS22, RNA in situ) PMID:10640713
- Fgf17: (TS20, RNA in situ) PMID:10381577
- Fgf8 (fibroblast growth factor 8): (TS20, RNA in situ) PMID:10381577
- Fgfr1: (TS20, RNA in situ) PMID:1315677
- Fhl2: (TS16, knock-in reporter) PMID:10906474
- Fli1: (TS17, RNA in situ) PMID:10704859
- Flt1: (TS19, RNA in situ) PMID:8573716; (TS15, RNA in situ) PMID:8573716; 3 more
- Fn1: (TS13, immunohistochemistry) PMID:8306876; (TS20, immunohistochemistry) PMID:8937746; 2 more
- Foxc1: (TS17, RNA in situ) PMID:16678147; (TS12, immunohistochemistry) PMID:16678147
- Foxc2: (TS15, RNA in situ) PMID:15664398; (TS17, RNA in situ) PMID:8674414; 4 more
- Foxo1: (TS17, knock-in reporter) PMID:21397048; (TS14, knock-in reporter) PMID:21397048; 3 more
- Foxs1: (TS22, RNA in situ) PMID:18288644
- Frzb: (TS19, RNA in situ) PMID:9178261
- Fstl1: (TS20, RNA in situ) PMID:17129766
- Gadd45b: (TS15, RNA in situ) PMID:21843656; (TS14, RNA in situ) PMID:21843656
- Gask1b: (TS17, RNA in situ) PMID:18956345; (TS22, RNA in situ) PMID:18956345
- Gata1: (TS15, immunohistochemistry) PMID:17108004
- Gata2: (TS19, knock-in reporter) PMID:17395646; (TS15, knock-in reporter) PMID:16461905; 2 more
- Gata3: (TS14, RNA in situ) PMID:10631184; (TS19, RNA in situ) PMID:10631184
- Gata6: (TS21, RNA in situ) PMID:8660897
- Gdf10: (TS20, RNA in situ) PMID:39307303
- Gfi1: (TS19, RNA in situ) PMID:20516218; (TS17, knock-in reporter) PMID:26619147
- Gja4: (TS17, RNA in situ) PMID:9285645; (TS15, immunohistochemistry) PMID:9285645
- Gja5: (TS15, immunohistochemistry) PMID:9285645; (TS15, RNA in situ) PMID:9285645; 2 more
- Gjc1 (gap junction protein, gamma 1): (TS16, RNA in situ) PMID:10381888; (TS18, RNA in situ) PMID:10381888
- Glmn: (TS20, RNA in situ) PMID:15053987; (TS22, RNA in situ) PMID:15053987; 1 more
- Gmfg: (TS15, RNA in situ) PMID:16873721
- Gpc6: (TS21, RNA in situ) PMID:10480909; (TS19, RNA in situ) PMID:10480909
- Gpr85 (G protein-coupled receptor 85): (TS17, RNA in situ) PMID:15018813
- H2ax: (TS19, immunohistochemistry) PMID:37470182
- Hand2: (TS13, RNA in situ) PMID:11245568
- Has2: (TS20, RNA in situ) PMID:16458617; (TS19, RNA in situ) PMID:16458617
- Havcr1: (TS20, RT-PCR) PMID:24316337
- Havcr2: (TS20, RT-PCR) PMID:24316337
- Hba-x: (TS15, RNA in situ) PMID:10079226
- Hbb-bh1: (TS12, RNA in situ) PMID:9028937
- Hey1 (hairy/enhancer-of-split related with YRPW motif 1): (TS13, RNA in situ) PMID:10415358; (TS17, RNA in situ) PMID:10588864
- Hey2: (TS15, RNA in situ) PMID:11076679; (TS15, RNA in situ) PMID:17685488; 5 more
- Heyl: (TS22, RNA in situ) PMID:11044625; (TS17, RNA in situ) PMID:10588864
- Hhex (hematopoietically expressed homeobox): (TS14, RNA in situ) PMID:9389666
- Hlf: (TS16, knock-in reporter) PMID:34589491; (TS15, knock-in reporter) PMID:34589491; 1 more
- Hoxb8: (TS19, RT-PCR) PMID:29973370; (TS16, RT-PCR) PMID:29973370
- Hs6st3: (TS22, RNA in situ) PMID:15499561
- Hspg2: (TS21, RNA in situ) PMID:9337134; (TS17, immunohistochemistry) PMID:9337134; 1 more
- Htra1: (TS15, RNA in situ) PMID:18570253; (TS12, immunohistochemistry) PMID:15557215
- Id1 (inhibitor of DNA binding 1, HLH protein): (TS14, RNA in situ) PMID:8405673
- Ifitm1: (TS15, RNA in situ) PMID:14516695
- Ifitm3: (TS14, immunohistochemistry) PMID:23639725
- Igf2r: (TS13, knock-in reporter) PMID:9076684; (TS15, knock-in reporter) PMID:9076684
- Il1r1: (TS20, immunohistochemistry) PMID:18805969; (TS19, immunohistochemistry) PMID:18805969
- Il3: (TS19, RNA in situ) PMID:16890157
- Il3ra: (TS19, RT-PCR) PMID:16890157
- Inhba: (TS20, RNA in situ) PMID:7821227
- Inka1: (TS12, knock-in reporter) PMID:20175189
- Ippk: (TS14, knock-in reporter) PMID:15939868
- Itga2: (TS21, immunohistochemistry) PMID:7521231
- Itga2b: (TS15, immunohistochemistry) PMID:34910918; (TS16, immunohistochemistry) PMID:11884039
- Itga4: (TS15, immunohistochemistry) PMID:7526952; (TS21, immunohistochemistry) PMID:7526952
- Itga9: (TS20, immunohistochemistry) PMID:8601035
- Itgb3: (TS13, RNA in situ) PMID:12761858; (TS12, RNA in situ) PMID:12761858
- Jag1: (TS17, RNA in situ) PMID:10556292; (TS21, RNA in situ) PMID:11578869; 5 more
- Jag2: (TS21, RNA in situ) PMID:11578869
- Kdr: (TS22, RNA in situ) PMID:9510027; (TS22, RNA in situ) PMID:7647376; 28 more
- Kirrel1: (TS15, RNA in situ) PMID:22205279
- Kit: (TS15, RT-PCR) PMID:9058795; (TS16, RT-PCR) PMID:9058795; 8 more
- Kmt2a: (TS19, immunohistochemistry) PMID:27396339
- Krit1: (TS22, RNA in situ) PMID:16455310; (TS22, RNA in situ) PMID:12204286; 5 more
- Lamb1: (TS20, RNA in situ) PMID:8359228
- Lamc1: (TS20, RNA in situ) PMID:8359228
- Ldb1: (TS15, immunohistochemistry) PMID:17108004
- Lef1: (TS15, immunohistochemistry) PMID:16892173; (TS15, RNA in situ) PMID:16892173
- Lmcd1: (TS22, RNA in situ) PMID:16199866
- Lmna: (TS18, knock-in reporter) PMID:21818413; (TS22, immunohistochemistry) PMID:2680424; 2 more
- Lmo2: (TS14, RNA in situ) PMID:10631184; (TS12, RNA in situ) PMID:10631184; 2 more
- Lox: (TS21, RNA in situ) PMID:12524683
- Ltbp1: (TS15, immunohistochemistry) PMID:9931372; (TS19, immunohistochemistry) PMID:9931372
- Ltbp3 (latent transforming growth factor beta binding protein 3): (TS22, RNA in situ) PMID:25669657
- Lyve1 (lymphatic vessel endothelial hyaluronan receptor 1): (TS17, immunohistochemistry) PMID:18570254; (TS15, immunohistochemistry) PMID:18570254
- Maob: (TS19, RNA in situ) PMID:12900932
- Mapk1: (TS14, immunohistochemistry) PMID:12925581; (TS15, immunohistochemistry) PMID:12925581
- Mapk3: (TS15, immunohistochemistry) PMID:12925581; (TS14, immunohistochemistry) PMID:12925581
- Mecom: (TS19, knock-in reporter) PMID:34407416; (TS15, knock-in reporter) PMID:34407416; 1 more
- Mef2a: (TS17, RNA in situ) PMID:8026334; (TS13, immunohistochemistry) PMID:8817457
- Mef2c: (TS19, RNA in situ) PMID:9778514; (TS17, RNA in situ) PMID:8026334
- Mef2d: (TS17, RNA in situ) PMID:8026334
- Mfge8: (TS19, immunohistochemistry) PMID:26206421
- Mir125b-1: (TS22, RNA in situ) PMID:21643937
- Mir125b-2: (TS22, RNA in situ) PMID:21643937
- Mir199a-1: (TS22, RNA in situ) PMID:21643937
- Mir199a-2: (TS22, RNA in situ) PMID:21643937
- Mki67: (TS17, immunohistochemistry) PMID:22558218; (TS19, immunohistochemistry) PMID:37470182
- Mmp14: (TS20, RNA in situ) PMID:9325265
- Mmp17: (TS13, knock-in reporter) PMID:28926609; (TS17, knock-in reporter) PMID:28926609
- Mpl: (TS17, RNA in situ) PMID:17634189; (TS19, RNA in situ) PMID:17634189
- Mrtfb: (TS17, knock-in reporter) PMID:15951419; (TS16, knock-in reporter) PMID:17183527; 1 more
- Myh11: (TS19, RNA in situ) PMID:10415359; (TS15, knock-in reporter) PMID:33356387; 2 more
- Myh7b: (TS22, RNA in situ) PMID:22422726
- Myocd: (TS20, RNA in situ) PMID:12640126; (TS19, RNA in situ) PMID:12640126; 2 more
- Myzap: (TS14, RNA in situ) PMID:20093627; (TS12, RNA in situ) PMID:20093627
- Ngf: (TS19, RT-PCR) PMID:18087045
- Ngfr: (TS19, RT-PCR) PMID:18087045
- Nid1: (TS20, RNA in situ) PMID:8359228
- Nkx3-1: (TS20, RNA in situ) PMID:9142502; (TS15, RNA in situ) PMID:10415359; 3 more
- Nos3 (nitric oxide synthase 3, endothelial cell): (TS19, RNA in situ) PMID:18556578; (TS15, immunohistochemistry) PMID:18556578
- Notch1: (TS21, immunohistochemistry) PMID:17685488; (TS13, immunohistochemistry) PMID:17685488; 13 more
- Notch2: (TS22, knock-in reporter) PMID:18330927; (TS22, immunohistochemistry) PMID:18330927; 2 more
- Notch3: (TS21, RNA in situ) PMID:15882997; (TS21, RNA in situ) PMID:11578869; 2 more
- Notch4: (TS13, RNA in situ) PMID:9189758; (TS20, RNA in situ) PMID:12244553; 1 more
- Npr3: (TS15, knock-in reporter) PMID:27056912; (TS17, knock-in reporter) PMID:27056912; 1 more
- Nrp1: (TS16, immunohistochemistry) PMID:23406903; (TS15, immunohistochemistry) PMID:19386662
- Nrp2: (TS21, RNA in situ) PMID:9331348
- Nsun2: (TS15, RNA in situ) PMID:23816522; (TS17, RNA in situ) PMID:23816522
- Nsun3: (TS17, RNA in situ) PMID:23816522; (TS15, RNA in situ) PMID:23816522
- Nsun4: (TS15, RNA in situ) PMID:23816522
- Nsun5: (TS15, RNA in situ) PMID:23816522
- Nsun6: (TS17, RNA in situ) PMID:23816522
- Nsun7: (TS17, RNA in situ) PMID:23816522
- Nt5c3: (TS15, RNA in situ) PMID:11180800; (TS17, RNA in situ) PMID:11180800
- Ntf3: (TS17, knock-in reporter) PMID:8982156
- Ntn1: (TS17, RNA in situ) PMID:10381568
- Ntrk2: (TS15, RNA in situ) PMID:2171894
- Ntrk3: (TS17, RNA in situ) PMID:18848646; (TS19, RNA in situ) PMID:8223273; 1 more
- Nuak1: (TS15, knock-in reporter) PMID:16715502
- Ociad1: (TS13, immunohistochemistry) PMID:12889067; (TS15, RNA in situ) PMID:12889067
- Or52e19b (olfactory receptor family 52 subfamily E member 19B): (TS15, immunohistochemistry) PMID:26116001; (TS13, immunohistochemistry) PMID:26116001; 1 more
- Ostf1: (TS22, knock-in reporter) PMID:28936620
- Otulin: (TS15, RNA in situ) PMID:23708998
- P2rx3: (TS19, immunohistochemistry) PMID:12351197; (TS17, immunohistochemistry) PMID:12351197
- Pald1: (TS17, knock-in reporter) PMID:22354871
- Pcsk5: (TS22, RNA in situ) PMID:16354705
- Pdcd10: (TS17, RNA in situ) PMID:16455310; (TS22, RNA in situ) PMID:16455310
- Pdgfa (platelet derived growth factor, alpha): (TS22, knock-in reporter) PMID:25166724
- Pdgfc: (TS22, immunohistochemistry) PMID:11744381
- Pdgfrb: (TS20, immunohistochemistry) PMID:21089075; (TS19, immunohistochemistry) PMID:21089075; 1 more
- Pdlim7: (TS21, immunohistochemistry) PMID:24278323
- Pdzk1ip1: (TS20, RNA in situ) PMID:21571218
- Pecam1: (TS15, immunohistochemistry) PMID:15162510; (TS15, immunohistochemistry) PMID:9285645; 85 more
- Pitx2: (TS15, RNA in situ) PMID:9708732
- Pkd1: (TS22, knock-in reporter) PMID:11593033; (TS20, RNA in situ) PMID:10781953; 1 more
- Pkd2: (TS20, RNA in situ) PMID:10781953
- Plcg1: (TS15, knock-in reporter) PMID:11744703
- Plekhg5: (TS20, immunohistochemistry) PMID:18757825
- Plod1: (TS13, RNA in situ) PMID:16996725; (TS15, RNA in situ) PMID:16996725
- Plod2: (TS13, RNA in situ) PMID:16996725; (TS15, RNA in situ) PMID:16996725
- Plod3: (TS15, RNA in situ) PMID:16996725; (TS13, RNA in situ) PMID:16996725
- Podxl: (TS19, immunohistochemistry) PMID:10591182; (TS15, immunohistochemistry) PMID:15701716; 1 more
- Postn: (TS21, immunohistochemistry) PMID:18313657; (TS22, RNA in situ) PMID:11335131; 1 more
- Prdm6: (TS22, immunohistochemistry) PMID:27181681; (TS19, RNA in situ) PMID:16537907
- Prkd3: (TS19, immunohistochemistry) PMID:18439271
- Prnp (prion protein): (TS15, immunohistochemistry) PMID:21858045
- Procr: (TS15, knock-in reporter) PMID:35587592; (TS12, RNA in situ) PMID:35587592; 3 more
- Prrx1 (paired related homeobox 1): (TS17, RNA in situ) PMID:1360403; (TS20, RNA in situ) PMID:7577675; 1 more
- Ptprb: (TS15, RNA in situ) PMID:10557082; (TS15, knock-in reporter) PMID:17360632; 1 more
- Ptprc: (TS17, immunohistochemistry) PMID:22558218; (TS17, immunohistochemistry) PMID:27227884; 2 more
- Ptprm: (TS15, knock-in reporter) PMID:12895029; (TS22, RNA in situ) PMID:9510027; 1 more
- Rag1: (TS15, RT-PCR) PMID:9058795; (TS16, RT-PCR) PMID:9058795
- Rapgef5: (TS15, RNA in situ) PMID:31163262; (TS17, RNA in situ) PMID:31163262
- Rasip1: (TS13, RNA in situ) PMID:19272373
- Rbp7: (TS16, RNA in situ) PMID:11022035; (TS22, RNA in situ) PMID:11022035
- Rdh5 (retinol dehydrogenase 5): (TS18, RNA in situ) PMID:9539749; (TS16, RNA in situ) PMID:9539749
- Rest: (TS21, RNA in situ) PMID:7871435
- Rhoj: (TS15, RNA in situ) PMID:21148427
- Robo4: (TS15, RNA in situ) PMID:20941780
- Runx1: (TS17, immunohistochemistry) PMID:11731260; (TS17, immunohistochemistry) PMID:28031476; 16 more
- Runx2: (TS15, immunohistochemistry) PMID:27802172
- Runx3: (TS15, immunohistochemistry) PMID:27802172
- Rxra: (TS21, immunohistochemistry) PMID:18028902
- S1pr1: (TS17, RNA in situ) PMID:15689381
- Scpep1 (serine carboxypeptidase 1): (TS15, immunohistochemistry) PMID:16461364; (TS20, immunohistochemistry) PMID:16461364
- Scube2: (TS22, RNA in situ) PMID:21822616
- Sfrp2: (TS22, RNA in situ) PMID:9739103; (TS20, RNA in situ) PMID:9853965
- Sh2b1: (TS19, RT-PCR) PMID:14612394
- Sh2b2 (SH2B adaptor protein 2): (TS19, RT-PCR) PMID:14612394
- Sh2b3 (SH2B adaptor protein 3): (TS19, immunohistochemistry) PMID:14612394; (TS22, RT-PCR) PMID:14612394; 2 more
- Sh3gl2: (TS17, RNA in situ) PMID:10816441
- Sh3gl3: (TS17, RNA in situ) PMID:10816441
- Shc4: (TS17, RNA in situ) PMID:22948967
- Skil (SKI-like proto-oncogene): (TS15, immunohistochemistry) PMID:24019535
- Slit3: (TS20, RNA in situ) PMID:20941780
- Smad1: (TS19, RT-PCR) PMID:18087045; (TS18, immunohistochemistry) PMID:25870111; 4 more
- Smad2: (TS15, RNA in situ) PMID:9566949
- Smad4: (TS19, RT-PCR) PMID:18087045
- Smad5 (SMAD family member 5): (TS15, immunohistochemistry) PMID:22364862; (TS15, immunohistochemistry) PMID:20522595; 4 more
- Smad6: (TS14, RNA in situ) PMID:11231077; (TS22, RNA in situ) PMID:11231077; 1 more
- Smad7 (SMAD family member 7): (TS20, RNA in situ) PMID:11231077; (TS16, RNA in situ) PMID:11231077
- Smad9: (TS15, immunohistochemistry) PMID:22364862; (TS15, immunohistochemistry) PMID:20522595; 2 more
- Smtn: (TS19, western) PMID:37470182
- Snrk (SNF related kinase): (TS17, RNA in situ) PMID:12234663
- Sox10: (TS17, knock-in reporter) PMID:11731238
- Sox17: (TS15, immunohistochemistry) PMID:32392346
- Sox18 (SRY (sex determining region Y)-box 18): (TS15, RNA in situ) PMID:10742113; (TS13, RNA in situ) PMID:10742113
- Sox7: (TS17, knock-in reporter) PMID:28577909; (TS15, immunohistochemistry) PMID:27802172
- Spn: (TS14, immunohistochemistry) PMID:25241746; (TS16, immunohistochemistry) PMID:25241746
- Sufu: (TS15, RNA in situ) PMID:11557033
- Sulf1: (TS22, RNA in situ) PMID:20503373
- Tacc1 (transforming, acidic coiled-coil containing protein 1): (TS21, immunohistochemistry) PMID:16496324
- Tagln: (TS20, knock-in reporter) PMID:20428474; (TS15, RNA in situ) PMID:8575061; 4 more
- Tagln2: (TS12, RNA in situ) PMID:12049783; (TS15, RNA in situ) PMID:12049783
- Tal1: (TS19, RT-PCR) PMID:22401818; (TS19, knock-in reporter) PMID:10572089; 3 more
- Tbx18: (TS22, RNA in situ) PMID:23088431
- Tcf21: (TS17, RNA in situ) PMID:9545521
- Tek: (TS22, RNA in situ) PMID:7647376; (TS13, immunohistochemistry) PMID:9846489; 4 more
- Tfap2a (transcription factor AP-2, alpha): (TS15, RNA in situ) PMID:1989904
- Tgfb1: (TS17, RNA in situ) PMID:12815630; (TS15, RNA in situ) PMID:12815630; 1 more
- Tgfb2: (TS15, RNA in situ) PMID:12815630; (TS12, RNA in situ) PMID:7687212; 1 more
- Tgfb3: (TS20, immunohistochemistry) PMID:1955457
- Th: (TS20, immunohistochemistry) PMID:11830568
- Thbd: (TS15, immunohistochemistry) PMID:28306049; (TS22, immunohistochemistry) PMID:28306049; 3 more
- Thbs2: (TS19, RNA in situ) PMID:8400410
- Tie1: (TS13, RNA in situ) PMID:7647376; (TS22, RNA in situ) PMID:7647376; 2 more
- Timd4: (TS20, RT-PCR) PMID:24316337
- Timp2: (TS20, RNA in situ) PMID:9325265
- Tll1: (TS17, RNA in situ) PMID:10331975; (TS15, RNA in situ) PMID:10331975
- Tmed2: (TS13, RNA in situ) PMID:20178780
- Tmem100: (TS19, knock-in reporter) PMID:20848592; (TS15, knock-in reporter) PMID:20848592; 1 more
- Tnc: (TS20, immunohistochemistry) PMID:8601035
- Tnfaip2: (TS22, RNA in situ) PMID:8106408; (TS19, RNA in situ) PMID:8106408; 4 more
- Twsg1: (TS19, RNA in situ) PMID:12665593
- Ufd1: (TS17, RNA in situ) PMID:10024240
- Vasn: (TS21, RNA in situ) PMID:15247411; (TS17, RNA in situ) PMID:15247411; 1 more
- Vcam1: (TS21, immunohistochemistry) PMID:7526952
- Vegfa: (TS22, knock-in reporter) PMID:10433823
- Vegfb: (TS22, immunohistochemistry) PMID:10340753; (TS20, immunohistochemistry) PMID:10340753
- Vezf1: (TS21, RNA in situ) PMID:9986727; (TS17, RNA in situ) PMID:9986727; 1 more
- Vwf: (TS22, immunohistochemistry) PMID:7681362; (TS16, immunohistochemistry) PMID:1936575; 2 more
- Wasf2: (TS15, immunohistochemistry) PMID:12879075
- Zeb2: (TS20, RNA in situ) PMID:16957952; (TS17, RNA in situ) PMID:16957952
- Zfp24: (TS17, RNA in situ) PMID:18096443; (TS15, RNA in situ) PMID:18096443
- Zfp704: (TS19, knock-in reporter) PMID:17693064
- Zmiz1: (TS13, RNA in situ) PMID:18053775

Further genes annotated to more specific terms (14):
- Anxa2 (annexin A2)
- Anxa3 (annexin A3)
- Anxa6 (annexin A6)
- Ednra (endothelin receptor type A)
- Mir126a (microRNA 126a)
- Mtus1 (mitochondrial tumor suppressor 1)
- Osmr (oncostatin M receptor)
- Pbx1 (pre B cell leukemia homeobox 1)
- Ptger4 (prostaglandin E receptor 4 (subtype EP4))
- Tab2 (TGF-beta activated kinase 1/MAP3K7 binding protein 2)
- Tec (tec protein tyrosine kinase)
- Tmsb4x (thymosin, beta 4, X chromosome)
- Tnfrsf11b (tumor necrosis factor receptor superfamily, member 11b (osteoprotegerin))
- Trpv1 (transient receptor potential cation channel, subfamily V, member 1)
